# negative regulation of blood coagulation

Organism: Homo sapiens
Source: Harmonizome dataset GO Biological Process Annotations 2023
Set type: biological process
Association: gene-biological process associations from curated gene annotations
Measurement: association by literature curation

Any process that stops, prevents, or reduces the frequency, rate or extent of blood coagulation. (Gene Ontology, GO_0030195)

Genes (31):
- PDGFRA (platelet derived growth factor receptor alpha)
- FGB (fibrinogen beta chain)
- PDGFB (platelet derived growth factor subunit B)
- GP1BA (glycoprotein Ib platelet subunit alpha)
- ADTRP (androgen dependent TFPI regulating protein)
- SERPINF2 (serpin family F member 2)
- F12 (coagulation factor XII)
- C1QTNF1 (C1q and TNF related 1)
- CPB2 (carboxypeptidase B2)
- TFPI (tissue factor pathway inhibitor)
- APOE (apolipoprotein E)
- SERPINB2 (serpin family B member 2)
- FGA (fibrinogen alpha chain)
- FGG (fibrinogen gamma chain)
- PLAT (plasminogen activator, tissue type)
- PLG (plasminogen)
- EDN1 (endothelin 1)
- PLAU (plasminogen activator, urokinase)
- VTN (vitronectin)
- NOS3 (nitric oxide synthase 3)
- SERPINE1 (serpin family E member 1)
- PDGFA (platelet derived growth factor subunit A)
- KLKB1 (kallikrein B1)
- F2 (coagulation factor II, thrombin)
- THBD (thrombomodulin)
- SERPINE2 (serpin family E member 2)
- KNG1 (kininogen 1)
- PROC (protein C, inactivator of coagulation factors Va and VIIIa)
- APOH (apolipoprotein H)
- KRT1 (keratin 1)
- F11 (coagulation factor XI)

Link: http://amigo.geneontology.org/amigo/term/GO_0030195
